Organism: Homo sapiens
Source: MSigDB 2026.2.Hs, Human Phenotype Ontology

Members (32):
POLG GIGYF2 VPS13C RAB39B PSAP MAPT LRRK2 TH GCH1 TK2 DNAJC13 ATP13A2 PARK7 EPG5 PDE10A VPS35 RRM1 UQCRC1 EIF4G1 UCHL1 ATP7B PTPA PLA2G6 GBA1 RAB3A
SNCA HTRA2 TAF1 FBXO7 TOP3A RAB32 CHCHD2

Gene list: HP_PARKINSONISM_WITH_FAVORABLE_RESPONSE_TO_DOPAMINERGIC_MEDICATION
Parkinsonism with favorable response to dopaminergic medication. Parkinsonism is a clinical syndrome that is a feature of a number of different diseases, including Parkinson disease itself, other neurodegenerative diseases such as progressive supranuclear palsy, and as a side-effect of some neuroleptic medications. Some but not all individuals with Parkinsonism show responsiveness to dopaminergic medication defined as a substantial reduction of amelioration of the component signs of Parkinsonism (including mainly tremor, bradykinesia, rigidity, and postural instability) upon administration of dopaminergic medication. []
Exact source: HP:0002548
